# ZNF419 (zinc finger protein 419)

Organism: Homo sapiens
Source: ChEA3 tissue library, liver
Content: genes co-expressed with the factor in samples of this tissue

Co-expressed genes (300):
ZNF211 ZNF224 OFD1 RBM39 ZNF223 ZNF841 ZNF432 ZFP30 ZNF547 RBM5 NAP1L4P1 ANAPC4 ZNF549 SF3B1 TIA1 CAPRIN2 ZNF202 THOC1 PRPF39 ZNF614 ZNF558 ZNF761 ZBTB40 GAS2L1P2 ZNF461
GPBP1 ZNF160 TUT4 FNBP4 FAM219B SLC25A36 ZNF418 ZNF671 VN1R51P TSC1 ZNF548 SCMH1 PTBP2 COL4A5 IGF2BP2 NRDC TBC1D3K ZNF875 HNRNPDL PABIR2 MAGED4B ZMYM3 ZRANB3 AC074141.3 PDIA6
NKTR MOSPD1 SOS1 PRSS46P ZNF431 ZNF606 PLEKHH1 ZIK1 TOP6BL MIER3 ZNF195 ZNF266 DPY19L3 HOOK3 WDR27 ZNF177 CXCL17 ZNF304 TSPYL2 ZNF226 COL4A6 WDR11 CRELD2 FLRT3 HYOU1
HSP90B1 RBM6 TMEM50B RCBTB1 RGPD6 UBE2Q2 CEP95 ASXL1 GGA3 MTF2 ZNF711 STK26 MIS12 RP11-420K14.1 WSB1 ZNF329 RP11-599B13.9 ZNF189 OSBPL2 NFRKB AC013268.3 DNAJC10 AP1G2 POLI CTD-2331H12.5
RSRP1 HNRNPA1P27 ZNF234 CRELD1 HSPA4 ZNF154 NPIPB9 SLC1A3 MICAL2 HSPA5 RFX6 THOC5 HNRNPA1P64 RNF215 CLDN18 ENPP7P11 PDCL3P4 ZNF625 ZNF334 FAR1 ZSCAN4 HPS4 ZNF225 NCBP3 SMG1P7
RADX PARP6 ZNF182 ZNF84 ZNF263 WASH6P RSPRY1 DRAXINP1 FYRD1 MS4A18 SLC9A7 PPWD1 ZNF607 ZNF204P GOLGA6L4 AFP PDIA4 SLC7A6OS MTA3 EGFL8 BEX4 RP11-417L14.1 SPINT1 MAGED1 SRSF11
CPT1B EDA2R OTX2 ZSCAN29 HP1BP3 SPINK1 HERC2P9 KDM6A RAB5B FLRT2 ZNF200 ZNF551 PKP4 S100A13 ZNF440 ZNF165 RNF214 E2F5 ZNF197 IFRD1 ZNF626 MYO3A CAPN12 WASH2P PKDCC
MYSM1 ZNF227 HERC2P3 ZNF222 GPC3 ZSCAN12 PGF LGI4 ESRP1 USP48 ZNF667 CNKSR1 PGBD1 RPRM SMARCA1 ZNF256 CEP135 TPM3P9 CASK TAS2R5 FAM9A HAUS3 MIA-RAB4B SETD4 ZNF391
ZNF615 ZNF135 ZNF133 LCN9 KDM4C TOP3B ZNF613 KCNAB3 EBF4 LAMA1 ZMYM6 INTS6L PDIA3 ZNF439 NPHP3 CTD-2583A14.11 KCND1 CEACAM19 RP11-488L18.4 YTHDC1 HS6ST2 THUMPD2 AC226119.4 DUSP13B SUPT20H
VPS8 H2AP ZFP82 RSRC2 SUGP2 SPART OGA SH2D6 SASS6 LHFPL2 MAP3K15 AK4 OR8Q1P SUPT7L FIP1L1 ZNF43 ZNF767P MANBA CCDC93 CTPS2 ZNF30 RALGAPB LMBR1L SLC9A6 OVOL2
OCLN CNOT11 CDAN1 OOSP2 CHD2 INTS4 PAXBP1 ZFP28 ZC3H7A NT5C2 CH17-248H7.2 PAPOLA TCEAL9 ZSCAN12P1 CH17-258A22.4 IWS1 ZNF530 GGTLC5P GGT3P ZNF83 HINFP CTD-2503O16.1 NEDD4L SUCO MBD1
DNAJB11 DMTF1 THOC2 PTPRM SSXP10 SYTL5 SLC15A2 BTAF1 CENPT DOCK3 CDRT4 IGSF3 MANF BRICD5 SRSF12 ZNF708 CCNJ EWSR1 MED23 ZNF600 MSTO2P OCRL IL37 HMGN1 MSTO1
